Organism: Homo sapiens
Source: GeneSigDB
Tissue: Colon
Study organism: Human
Platform: Custom cDNA Array
Source paper: PMID 16397240, Table1e1

Genes (48):
MYC, CDKN1A, TGFBI, TGFBR1, PTP4A3, HSF1, TGFB1, DLX4, SNAI2, MSH2, AXIN1, ERBB2, CTNNB1, L1CAM, SFRP1, PTGER2, MLH1, PTEN, XRCC5, PTGS2, EGFR, SNAI1, MKI67, SERPINB2, MMP1,
CXCL16, ZNF217, MSH6, IGF2R, GPRASP3, TYMS, PCNA, LOX, GMNN, PLAU, BIRC5, TP53, SMAD4, RAC1, TGFBR2, WNT1, RUNX3, BCL2, DPYD, CD44, CDKN1B, CDH1, MICA

Signature: Colon_Grade06_58genes
Table 1e. Expression and P values for most genes reported to be affected in human colorectal cancer
